Organism: Homo sapiens
Source: Rat Genome Database Pathway Ontology annotations
Evidence codes: EXP inferred from experiment

Genes annotated directly: EXP from SMPDB (29):
AKR1C3, ALOX12, ALOX12B, ALOX15, ALOX15B, ALOX5, CBR1, CYP2B6, CYP2C8, CYP2E1, CYP2J2, CYP2U1, CYP4A11, CYP4F2, CYP4F3, CYP4F8, EPHX2, GGT1, GPX1, LTA4H, LTC4S, PLA2G4B, PRXL2B, PTGDS, PTGES,
PTGIS, PTGS1, PTGS2, TBXAS1

Pathway: tolmetin pharmacodynamics pathway
The pathway of tolmetin-target interaction and of the biochemical or physiological responses to drug. Tolmetin is thought to inhibit cyclooxygenases and thus block prostaglandin synthesis. Genetic variations can cause differences in the response of the organism to the drug.
Identifier: PW:0001750
Parent terms: is a tolmetin drug pathway
